Organism: Rattus norvegicus
Source: Rat Genome Database disease ontology annotations
Evidence codes: ISO sequence orthology

Genes annotated directly (1):
- Aip (AHR interacting HSP90 co-chaperone): ISO from ClinVar PMID:25741868

Disease: Symmetric Acroleukopathy
Identifier: DOID:9001520
Parent terms: is a pigmentation disease
